Relations of Homo sapiens CMTM2 in curated interaction databases, through Pathway Commons

CMTM2 interacts with APP (BioGRID) [PMID 21244100, 21832049]; ARL6IP6 (IntAct/BioGRID) [PMID 32296183]; CD52 (BioGRID) [PMID 32296183]; CYB561 (IntAct/BioGRID) [PMID 32296183]; FAM180B (IntAct/BioGRID) [PMID 32296183]; GAPDHS (BioGRID) [PMID 33961781]; GSK3B (IntAct/BioGRID) [PMID 30824926]; MANBAL (IntAct/BioGRID) [PMID 32296183]; MARCHF6 (BioGRID) [PMID 33961781]; NIPAL4 (IntAct/BioGRID) [PMID 32296183]; PRADC1 (BioGRID) [PMID 33961781]; SLC7A1 (IntAct/BioGRID) [PMID 32296183]; STRIT1 (IntAct) [PMID 32296183]; TIMMDC1 (IntAct/BioGRID) [PMID 32296183]; TM4SF4 (IntAct/BioGRID) [PMID 32296183]; UBE2A (IntAct) [PMID 19549727]; YIPF1 (IntAct/BioGRID) [PMID 32296183].